microRNA set: RP11-697E22.1
Species: Homo sapiens
Database: miEAA, NPInter mature

microRNAs (3):
- hsa-miR-188-3p
- hsa-miR-204-3p
- hsa-miR-211-3p
